Organism: Mus musculus
Source: RegNetwork

Targets (18):
Cpeb1 Dnmt1 Epc1 Gfpt2 Huwe1 Ip6k2 Mamdc2 Mef2c Nfia Nfyb Nme2 Pak3 Pde2a Plce1 Scyl2 Sele Spink8 Wdr19

Regulator: mmu-miR-300-5p
